Organism: Sus scrofa
Source: Gene Ontology annotations
Aspect: molecular function
Evidence codes: IEA electronic annotation

Genes annotated directly: enables, IEA (8):
- ALX4 (ALX homeobox 4)
- DLX5 (distal-less homeobox 5)
- GATA3 (GATA binding protein 3)
- HOXA3 (homeobox A3)
- HOXC4 (homeobox C4)
- MEOX1 (mesenchyme homeobox 1)
- OLIG2 (oligodendrocyte transcription factor 2)
- POU3F3 (POU class 3 homeobox 3)

GO term: HMG box domain binding
Binding to an HMG box domain, a protein domain that consists of three helices in an irregular array. HMG-box domains are found in one or more copies in HMG-box proteins, which form a large, diverse family involved in the regulation of DNA-dependent processes such as transcription, replication, and strand repair, all of which require the bending and unwinding of chromatin.
Identifier: GO:0071837
Parent terms: is a protein domain specific binding
